Organism: Rattus norvegicus
Source: Gene Ontology annotations
Aspect: biological process
Evidence codes: ISO sequence orthology

Genes annotated directly (1):
- Zmpste24 (zinc metallopeptidase STE24): acts upstream of or within, ISO

Further genes annotated to more specific terms (47):
Arl6ip5 Card9 Cd36 Cd36l1 Clec7a Crhr2 Dusp10 Eif2ak2 ENSRNOG00000067941 Fas Foxm1 Foxo1 Gstp1 Hmgcr Igbp1 Igfbp6 Il1a Il1b Inava Klhdc10 LOC134486712 Map2k1 Map2k2 Map3k20 Mapk1
Mapk3 Mapk8ip2 Mid1 Myc Nbr1 Nod1 Nod2 Pbk Pdcd10 Ppia Ppial4d Prdx1 Qars1 Ripk2 Scimp Sema4c Stk25 Taok1 Taok2 Taok3 Tgfb2 Tlr4

GO term: regulation of stress-activated protein kinase signaling cascade
Any process that modulates the frequency, rate or extent of signaling via a stress-activated protein kinase signaling cascade.
Identifier: GO:0070302
Synonyms: regulation of SAPK signaling pathway; regulation of stress-activated protein kinase signaling pathway; regulation of stress-activated protein kinase signalling pathway
Parent terms: is a regulation of cellular response to stress; is a regulation of intracellular signal transduction
Regulates: regulates stress-activated protein kinase signaling cascade
Child terms with annotated genes: regulation of stress-activated MAPK cascade (43); negative regulation of stress-activated protein kinase signaling cascade (11); positive regulation of stress-activated protein kinase signaling cascade (28)
